Organism: Canis lupus familiaris
Source: Gene Ontology annotations
Aspect: cellular component
Evidence codes: IEA electronic annotation

Genes annotated directly (1):
- ODAD4: part of, IEA

GO term: outer dynein arm docking complex
A complex which stabilizes the binding of and correctly positions the outer dynein arm complex along an A-tubule of the flagellar axoneme outer doublet microtubules.
Identifier: GO:0120228
Parent terms: is a protein-containing complex; part of axoneme
